Relations of Homo sapiens COBL in curated interaction databases, through Pathway Commons

COBL interacts with ACTB (IntAct/BioGRID) [PMID 26496610, 28514442, 33961781, 34079125]; ACTBL2 (IntAct/BioGRID) [PMID 28514442, 33961781]; ACTC1 (IntAct/BioGRID) [PMID 28514442, 33961781]; ACTG1 (BioGRID) [PMID 35271311]; ACTR2 (IntAct/BioGRID) [PMID 26496610]; AHCY (IntAct) [PMID 28877994]; AHCYL2 (BioGRID) [PMID 33961781]; AKT3 (IntAct/BioGRID) [PMID 30833792]; ALAS1 (IntAct/BioGRID) [PMID 32296183]; ANLN (IntAct/BioGRID) [PMID 26496610]; ARHGAP39 (IntAct/BioGRID) [PMID 32203420]; ATG9A (BioGRID) [PMID 34369648]; CAPZA2 (IntAct/BioGRID) [PMID 26496610]; CAV1 (BioGRID) [PMID 34079125]; CDC42 (BioGRID) [PMID 31871319]; CDV3 (BioGRID) [PMID 22939629]; CFTR (IntAct) [PMID 36012204]; CHMP4B (BioGRID) [PMID 31586073]; CTTN (IntAct) [PMID 28877994]; DBN1 (IntAct/BioGRID) [PMID 26496610]; DOT1L (BioGRID) [PMID 35850772]; ECT2 (BioGRID) [PMID 31586073]; EP300 (IntAct/BioGRID) [PMID 26496610]; ESR2 (BioGRID) [PMID 29509190]; EZR (IntAct/BioGRID) [PMID 29568061, 34079125].
COBL interacts with FBXW11 (IntAct/BioGRID) [PMID 28514442, 33961781]; FHL3 (IntAct/BioGRID) [PMID 26186194, 28514442, 33961781]; FLNA (IntAct/BioGRID) [PMID 26496610]; GLDC (BioGRID) [PMID 34244482]; GSK3A (BioGRID) [PMID 36779422]; GSK3B (BioGRID) [PMID 36779422]; HNRNPL (BioGRID) [PMID 28611215]; HOOK3 (BioGRID) [PMID 28718761]; HTRA4 (IntAct/BioGRID) [PMID 31470122]; INS (BioGRID) [PMID 32457219]; IQGAP1 (IntAct/BioGRID) [PMID 26496610]; KCNK3 (IntAct) [PMID 36012204]; KIF14 (BioGRID) [PMID 31586073]; KRAS (BioGRID) [PMID 30639242]; LIMA1 (IntAct/BioGRID) [PMID 26496610]; MAPRE1 (IntAct/BioGRID) [PMID 26496610]; MAPRE3 (BioGRID) [PMID 34079125]; MEN1 (BioGRID) [PMID 35850772]; MYH9 (IntAct/BioGRID) [PMID 26496610]; MYO18A (IntAct/BioGRID) [PMID 26496610]; MYO19 (IntAct/BioGRID) [PMID 26496610]; MYO1C (IntAct/BioGRID) [PMID 26496610]; NAPA (IntAct) [PMID 28877994]; NAPG (IntAct) [PMID 28877994]; NINL (BioGRID) [PMID 28718761].
COBL interacts with NLGN3 (IntAct/BioGRID) [PMID 21653829]; PACSIN1 (IntAct/BioGRID) [PMID 20936779, 28514442, 31413325, 33961781]; PACSIN2 (IntAct/BioGRID) [PMID 26186194, 28514442, 32296183, 33961781, 35271311]; PACSIN3 (IntAct/BioGRID) [PMID 26186194, 28514442, 33961781, 35271311]; PDLIM7 (IntAct/BioGRID) [PMID 26496610]; PHGDH (IntAct) [PMID 28877994]; PLEKHA7 (IntAct) [PMID 28877994]; POTEKP (IntAct/BioGRID) [PMID 28514442, 33961781]; PPP1CB (IntAct/BioGRID) [PMID 26496610]; PRC1 (BioGRID) [PMID 31586073]; RAC1 (BioGRID) [PMID 31871319]; RDX (BioGRID) [PMID 34079125]; RHOB (BioGRID) [PMID 31871319]; RHOF (BioGRID) [PMID 31871319]; RHOJ (BioGRID) [PMID 31871319]; RHOU (BioGRID) [PMID 31871319]; RPA1 (BioGRID) [PMID 24332808]; RPA2 (BioGRID) [PMID 24332808]; RPA3 (BioGRID) [PMID 24332808]; RPN1 (IntAct) [PMID 28877994]; RPRD1B (IntAct) [PMID 28877994]; RPSA (IntAct) [PMID 28877994]; RRBP1 (IntAct) [PMID 28877994]; RSPRY1 (IntAct) [PMID 28877994]; SAFB (IntAct) [PMID 28877994].
COBL interacts with SDC4 (IntAct) [PMID 28877994]; SEC13 (IntAct) [PMID 28877994]; SEC23A (IntAct) [PMID 28877994]; SEC23B (IntAct) [PMID 28877994]; SEC24C (IntAct) [PMID 28877994]; SEH1L (IntAct) [PMID 28877994]; SEMA7A (IntAct) [PMID 28877994]; SEPHS1 (IntAct) [PMID 28877994]; SEPTIN2 (IntAct) [PMID 28877994]; SEPTIN7 (IntAct) [PMID 28877994]; SERPINH1 (IntAct) [PMID 28877994]; SET (IntAct) [PMID 28877994]; SETD1A (IntAct) [PMID 28877994]; SF1 (IntAct) [PMID 28877994]; SFN (IntAct/BioGRID) [PMID 36931259]; SFPQ (IntAct) [PMID 28877994]; SGF29 (IntAct) [PMID 28877994]; SGTA (IntAct) [PMID 28877994]; SH3GL1 (IntAct) [PMID 28877994]; SH3KBP1 (IntAct) [PMID 28877994]; SHKBP1 (IntAct) [PMID 28877994]; SIPA1L3 (IntAct) [PMID 28877994]; SLBP (IntAct) [PMID 28877994]; SMN1 (IntAct) [PMID 28877994]; SMN2 (IntAct) [PMID 28877994].
COBL interacts with SMTN (IntAct) [PMID 28877994]; SNRNP70 (IntAct) [PMID 28877994]; SNW1 (IntAct) [PMID 28877994]; SNX9 (IntAct) [PMID 28877994]; SORBS1 (IntAct) [PMID 28877994]; SORBS2 (IntAct) [PMID 28877994]; SPINT1 (IntAct) [PMID 28877994]; SPTAN1 (IntAct) [PMID 28877994]; SPTBN1 (IntAct) [PMID 28877994]; SQSTM1 (IntAct) [PMID 28877994]; SRC (IntAct) [PMID 28877994]; SRRM2 (IntAct) [PMID 28877994]; SRRT (IntAct) [PMID 28877994]; SSR1 (IntAct) [PMID 28877994]; STOML2 (IntAct) [PMID 28877994]; STON2 (IntAct) [PMID 28877994]; SYNPO (IntAct/BioGRID) [PMID 26496610]; TMOD3 (IntAct/BioGRID) [PMID 28514442, 33961781]; TOP3B (BioGRID) [PMID 35748872]; TRIM25 (BioGRID) [PMID 29117863]; VIRMA (BioGRID) [PMID 29507755]; VMP1 (IntAct/BioGRID) [PMID 30833792]; WDR47 (IntAct/BioGRID) [PMID 28514442, 33961781]; YWHAG (IntAct/BioGRID) [PMID 36931259]; YWHAH (IntAct/BioGRID) [PMID 36931259].
COBL interacts with ZDHHC5 (IntAct) [PMID 31402609]; ZNF585A (BioGRID) [PMID 26496610]; ZYX (BioGRID) [PMID 34079125].